CLCNKA (Homo sapiens): relations recorded in curated interaction databases

CLCNKA interacts with BLZF1 (IntAct) [PMID 32296183]; BRPF3 (BioGRID) [PMID 31753913]; CYSRT1 (IntAct/BioGRID) [PMID 32296183]; HNF4A (BIND) [PMID 14988562]; IKZF3 (IntAct/BioGRID) [PMID 32296183]; KIAA1328 (IntAct) [PMID 32296183]; KLHL20 (BioGRID) [PMID 32296183]; KPRP (IntAct/BioGRID) [PMID 32296183]; KRT31 (IntAct/BioGRID) [PMID 32296183]; KRT34 (IntAct/BioGRID) [PMID 32296183]; KRT37 (IntAct/BioGRID) [PMID 32296183]; KRT39 (IntAct/BioGRID) [PMID 32296183]; KRTAP21-2 (IntAct/BioGRID) [PMID 32296183]; KRTAP4-12 (IntAct/BioGRID) [PMID 32296183]; KRTAP6-3 (BioGRID) [PMID 32296183]; LHX3 (IntAct/BioGRID) [PMID 32296183]; MBD3L1 (IntAct/BioGRID) [PMID 32296183]; NDUFB7 (IntAct) [PMID 32296183]; PBX4 (IntAct/BioGRID) [PMID 32296183]; SLITRK5 (IntAct/BioGRID) [PMID 32296183]; SPMIP4 (IntAct/BioGRID) [PMID 32296183]; SRPK2 (BioGRID) [PMID 26167880]; TCF12 (IntAct/BioGRID) [PMID 32296183]; TCF4 (IntAct/BioGRID) [PMID 32296183]; TEPSIN (IntAct/BioGRID) [PMID 32296183].
CLCNKA interacts with TRAF2 (IntAct) [PMID 32296183]; TRIB3 (IntAct/BioGRID) [PMID 32296183]; ZNF511 (IntAct/BioGRID) [PMID 32296183].